Gene list: pleurisy
Species: Homo sapiens
Database: Harmonizome dataset DISEASES Text-mining Gene-Disease Association Evidence Scores
Description: A pleural disease that is characterized by inflammation of the pleura, the lining of the pleural cavity surrounding the lungs. (Human Disease Ontology, DOID_10247)
Set type: disease
Association: gene-disease associations from automated text-mining of biomedical literature
Measurement: association by text-mining

Genes (110):
ADA KNG1 MPO KLKB1 IL1B ALOX5 PCLAF PTGS2 TNF PTGES PLA2G1B PTGS1 SELP ICAM1 TADA1 MEFV APLF F2RL3 PGP IL2 TAC1 GRAP CCL11 PTGDS PDE4A
PGF IL17A TACR3 NOS2 ALB PDE1B SLC6A20 TNFRSF18 FAT3 TBP C1QC FASLG AGR3 PYCR1 SOD2 LYZ CXCL8 NAGPA ENPP3 CD4 IL6 ANXA1 CCL5 POMC PLA2G6
PRAMEF6 SNRNP40 SEMA4A CRP PPAT ENO2 HAGH IL5 PARP1 C5AR1 BCKDHA IL10 TSC22D3 HRH4 PLA2G2D NDEL1 DPEP1 HSF1 F2RL1 C1QB PPARA HIF3A SELL CD1B PATE1
CCL25 C1QA CLCN6 CP RFX1 H2AC20 H2AC19 H2AC18 EPX NR3C1 HRH1 ELANE KEL MSLN CD79A PTAFR DUT GUSB TNFSF8 MAD2L2 TGFB1 SDHAF2 BAX CCR3 NFKBIA
CACNA1B C5 CSF2 SMUG1 AZU1 CFI NR1H3 GYPA IL12B FPR1
